Gene list: tusc3
Organism: Homo sapiens
Source: Harmonizome dataset GeneRIF Biological Term Annotations
Set type: biological term
Association: gene-biological term associations from literature-supported statements describing functions of genes
Measurement: association by literature curation
tumor suppressor candidate 3. This gene is a candidate tumor suppressor gene. It is located within a homozygously deleted region of a metastatic prostate cancer. The gene is expressed in most nonlymphoid human tissues including prostate, lung, liver, and colon. Expression was also detected in many epithelial tumor cell lines. Two transcript variants encoding distinct isoforms have been identified for this gene. [provided by RefSeq, Jul 2008] (NCBI Entrez Gene Database, 7991)

Genes (3):
GRIK2, TUSC3, MAGT1
